Organism: Mus musculus
Source: miEAA, miRTarBase mature

microRNAs (1):
mmu-miR-124-3p

microRNA set: Itpr3
